Organism: Homo sapiens
Source: Enrichr library GWAS Catalog 2025
Set type: genes mapped to variants associated with a trait
Resource: https://www.ebi.ac.uk/gwas

Genes (25):
BEST1 BMERB1 CDK18 CLVS1 CSMD1 DAGLA DNAJB8 FADS1 FADS2 FADS3 FEN1 FTH1 LRIG3 MARF1 MINDY3 MYH11 MYRF NTAN1 PARN PDXDC1 RAB3IL1 RRN3 SLC45A1 TLE4 TMEM258

Set: PLASMA OMEGA-6 POLYUNSATURATED FATTY ACID LEVELS (GAMMA-LINOLENIC ACID)
